# PMC3154366__F4

Organism: Homo sapiens
Source: Harmonizome dataset PFOCR Pathway Figure Associations 2023
Set type: pathway

c-Myc regulates the rate limiting steps at the entry into glycolysis (Pathway Figure Optical Character Recognition, )

Genes (17):
- ALDOA (aldolase, fructose-bisphosphate A)
- ALDOB (aldolase, fructose-bisphosphate B)
- ALDOC (aldolase, fructose-bisphosphate C)
- FBP1 (fructose-bisphosphatase 1)
- FBP2 (fructose-bisphosphatase 2)
- G6PC1 (glucose-6-phosphatase catalytic subunit 1)
- GALM (galactose mutarotase)
- GCK (glucokinase)
- GPI (glucose-6-phosphate isomerase)
- HK1 (hexokinase 1)
- HK2 (hexokinase 2)
- HK3 (hexokinase 3)
- PFKL (phosphofructokinase, liver type)
- PFKM (phosphofructokinase, muscle)
- PFKP (phosphofructokinase, platelet)
- PGM1 (phosphoglucomutase 1)
- PGM3 (phosphoglucomutase 3)

Study: PMC3154366
Link: https://pfocr.wikipathways.org/figures/PMC3154366__F4.html
